Organism: Homo sapiens
Source: Harmonizome dataset TISSUES Curated Tissue Protein Expression Evidence Scores
Set type: tissue
Association: protein-tissue associations by integrating evidence from manual literature curation
Measurement: association by literature curation

Genes (14):
TRPV1, SLC12A1, KAZN, SCN9A, RANBP9, CLU, ASIC1, SCN10A, SCN11A, NCS1, TMEM222, PIEZO2, STXBP6, ABCG4

Gene list: spinal ganglion
A ganglion on the dorsal root of each spinal nerve that is one of a series of ganglia lodging cell bodies of sensory neurons. (BRENDA Tissue and Enzyme Source Ontology, BTO_0001264)
